microRNA set: RAVER2
Species: Homo sapiens
Database: miEAA, miRTarBase mature

microRNAs (19):
hsa-miR-518a-5p, hsa-miR-99b-5p, hsa-let-7a-5p, hsa-miR-3124-3p, hsa-miR-1267, hsa-miR-149-5p, hsa-miR-615-3p, hsa-miR-1468-3p, hsa-miR-548f-5p, hsa-miR-548g-5p, hsa-miR-124-3p, hsa-miR-527, hsa-miR-197-3p, hsa-miR-548aw, hsa-miR-548aj-5p, hsa-miR-367-5p, hsa-miR-548x-5p, hsa-miR-4684-3p, hsa-miR-99a-5p
